Beta thalassemia trait
Homo sapiens, DisGeNET, all sources

UMLS: C0878521
Class: Disease or Syndrome

Score 0.1 to 0.3 (2):
- HBA1 (hemoglobin subunit alpha 1)
- HBA2 (hemoglobin subunit alpha 2)

Score below 0.1, mostly text-mined (31):
HBB, G6PD, HBG2, HFE, HAMP, HBD, PMCH, SEA, RN7SL263P, ACACA, ANXA5, BCL2A1, C3, CAT, CD81, CETP, HBG1, LPL, PON1, PRSS8, TFR2, TRAF3, UBL4A, SEC23B, CAP1,
ANGPTL4, BCL11A, TM6SF2, AICDA, PNPLA3, HJV
